# serotonin induced pumping variant

Organism: Caenorhabditis elegans
Source: WormBase phenotype annotations

Pharyngeal pumping is not influenced by serotonin treatment in the same manner as control animals.

Genes whose perturbation gives this phenotype (7):
- acy-1 (adenylate cyclase): (RNAi) WBPaper00041278
- egl-30 (Guanine nucleotide-binding protein subunit alpha): (allele) WBPaper00031866
- egl-8 (1-phosphatidylinositol 4,5-bisphosphate phosphodiesterase;1-phosphatidylinositol 4,5-bisphosphate phosphodiesterase beta egl-8;Phosphoinositide phospholipase C): (allele) WBPaper00031866
- gon-14 (HAT C-terminal dimerization domain-containing protein): (RNAi) WBPaper00024213
- ser-1 (G-protein coupled receptors family 1 profile domain-containing protein): (allele) WBPaper00031915; (RNAi) WBPaper00028762
- ser-3 (G-protein coupled receptors family 1 profile domain-containing protein): (RNAi) WBPaper00028762
- ser-7 (G-protein coupled receptors family 1 profile domain-containing protein): (allele) WBPaper00031915; (allele) WB:WBVar00250537

Identifier: WBPhenotype:0000844
Parent terms: is a serotonin resistant; is a serotonin response variant; is a induced pharyngeal pumping variant
